microRNA set: AADN04008247.1
Species: Gallus gallus
Database: miEAA, miRBase Chromosomes precursor

microRNAs (1):
gga-mir-12247-2
